# GOBP_AUTONOMIC_NERVOUS_SYSTEM_DEVELOPMENT

Organism: Homo sapiens
Source: MSigDB 2026.2.Hs, GO biological process

autonomic nervous system development

Members (33):
- ACKR3 (atypical chemokine receptor 3)
- ASCL1 (achaete-scute family bHLH transcription factor 1)
- CTNNB1 (catenin beta 1)
- EDNRA (endothelin receptor type A)
- EDNRB (endothelin receptor type B)
- EGR2 (early growth response 2)
- FN1 (fibronectin 1)
- FZD3 (frizzled class receptor 3)
- GATA3 (GATA binding protein 3)
- GDNF (glial cell derived neurotrophic factor)
- GFAP (glial fibrillary acidic protein)
- INSM1 (INSM transcriptional repressor 1)
- KIF26A (kinesin family member 26A)
- NF1 (neurofibromin 1)
- NRP1 (neuropilin 1)
- NRP2 (neuropilin 2)
- NTRK1 (neurotrophic receptor tyrosine kinase 1)
- PHACTR4 (phosphatase and actin regulator 4)
- PHOX2A (paired like homeobox 2A)
- PHOX2B (paired like homeobox 2B)
- PLXNA3 (plexin A3)
- PLXNA4 (plexin A4)
- SEMA3A (semaphorin 3A)
- SEMA3F (semaphorin 3F)
- SLC6A4 (solute carrier family 6 member 4)
- SOX10 (SRY-box transcription factor 10)
- SOX11 (SRY-box transcription factor 11)
- SOX4 (SRY-box transcription factor 4)
- SOX8 (SRY-box transcription factor 8)
- TBX1 (T-box transcription factor 1)
- TFAP2A (transcription factor AP-2 alpha)
- TFAP2B (transcription factor AP-2 beta)
- VCAM1 (vascular cell adhesion molecule 1)

Exact source: GO:0048483
